Organism: Danio rerio
Source: Gene Ontology annotations
Aspect: biological process
Evidence codes: ISS sequence or structural similarity

Genes annotated directly (1):
- gpr183a (G protein-coupled receptor 183a): involved in, ISS

GO term: dendritic cell chemotaxis
The movement of a dendritic cell in response to an external stimulus.
Identifier: GO:0002407
Parent terms: is a leukocyte chemotaxis; is a dendritic cell migration
